Organism: Homo sapiens
Source: Rat Genome Database disease ontology annotations
Evidence codes: IAGP association of genotype and phenotype; ISS sequence or structural similarity

Genes annotated directly (13):
- ANK2 (ankyrin 2): IAGP from ClinVar PMID:16253912
- CALM1 (calmodulin 1): IAGP from ClinVar PMID:23040497
- CASQ2 (calsequestrin 2): IAGP from ClinVar PMID:11401939; IAGP from ClinVar PMID:12386154; IAGP from ClinVar PMID:14571276; 11 more
- DSP (desmoplakin): IAGP from ClinVar PMID:28492532
- FPGT-TNNI3K (FPGT-TNNI3K readthrough): IAGP from ClinVar PMID:25741868
- LMNA (lamin A/C): IAGP from ClinVar PMID:12376891
- LOC126806067: IAGP from ClinVar PMID:25741868; IAGP from ClinVar PMID:28492532
- LOC126806068: IAGP from ClinVar PMID:25741868; IAGP from ClinVar PMID:28237968; IAGP from ClinVar PMID:28492532
- RYR2 (ryanodine receptor 2): IAGP from ClinVar; IAGP from OMIM; IAGP from ClinVar PMID:11157710; 72 more
- SCN5A (sodium voltage-gated channel alpha subunit 5): IAGP from ClinVar
- TRDN (triadin): IAGP from ClinVar PMID:10497235; IAGP from ClinVar PMID:16199547; IAGP from ClinVar PMID:17576681; 9 more
- TRDN-AS1 (TRDN antisense RNA 1): IAGP from ClinVar PMID:28492532
- TRPM4 (transient receptor potential cation channel subfamily M member 4): IAGP from ClinVar PMID:28492532

Disease: catecholaminergic polymorphic ventricular tachycardia 1
A catecholaminergic polymorphic ventricular tachycardia that is characterized by autosomal dominant inheritance and has material basis in heterozygous mutation in the RYR2 gene on chromosome 1q43.
Identifier: DOID:0060675
Synonyms: arrhythmogenic right ventricular cardiomyopathy 2; arrhythmogenic right ventricular cardiomyopathy type 2; arrhythmogenic right ventricular dysplasia 2; ARVC2; ARVD2; catecholaminergic polymorphic ventricular tachycardia 1, with or without atrial dysfunction and/or dilated cardiomyopathy
Parent terms: is a arrhythmogenic right ventricular cardiomyopathy; is a catecholaminergic polymorphic ventricular tachycardia; is a dilated cardiomyopathy
